Organism: Homo sapiens
Source: Harmonizome dataset Allen Brain Atlas Adult Human Brain Tissue Gene Expression Profiles
Set type: tissue
Association: gene-tissue associations by differential expression of gene across tissues
Measurement: gene expression by microarray

High expression (51):
- S100A8 (S100 calcium binding protein A8)
- METTL21C (methyltransferase 21C, AARS1 lysine)
- S100A9 (S100 calcium binding protein A9)
- VPS13D (vacuolar protein sorting 13 homolog D)
- RCVRN (recoverin)
- GLP2R (glucagon like peptide 2 receptor)
- UNC5CL (unc-5 family C-terminal like)
- SEC16B (SEC16 homolog B, endoplasmic reticulum export factor)
- FRMD4A (FERM domain containing 4A)
- ANKRD20A12P (ankyrin repeat domain 20 family member A12, pseudogene)
- LINC00552 (long independently transcribed non-coding RNA 552)
- GOLGA6L1 (golgin A6 family like 1)
- GLB1L3 (galactosidase beta 1 like 3)
- NDUFB8 (NADH:ubiquinone oxidoreductase subunit B8)
- ARL4A (ARF like GTPase 4A)
- GOLGA2P3Y (GOLGA2 pseudogene 3 Y-linked)
- STEAP2 (STEAP2 metalloreductase)
- PCDHB17P (protocadherin beta 17 pseudogene)
- TEX29 (testis expressed 29)
- DEFA3 (defensin alpha 3)
- BAG4 (BAG cochaperone 4)
- TRIM51EP (tripartite motif-containing 51E, pseudogene)
- TRIM51G (tripartite motif-containing 51G)
- PDXK (pyridoxal kinase)
- PSMA3-AS1 (PSMA3 antisense RNA 1)
- SYCE1 (synaptonemal complex central element protein 1)
- CBX7 (chromobox 7)
- ID2 (inhibitor of DNA binding 2)
- MPHOSPH8 (M-phase phosphoprotein 8)
- ENSAP3 (endosulfine alpha pseudogene 3)
- PCDHB6 (protocadherin beta 6)
- SLC35E2B (solute carrier family 35 member E2B)
- VWA3A (von Willebrand factor A domain containing 3A)
- TTC9 (tetratricopeptide repeat domain 9)
- RB1CC1 (RB1 inducible coiled-coil 1)
- DNAJB14 (DnaJ heat shock protein family (Hsp40) member B14)
- NCKAP1 (NCK associated protein 1)
- CLDN4 (claudin 4)
- NEDD9 (neural precursor cell expressed, developmentally down-regulated 9)
- UBE2M (ubiquitin conjugating enzyme E2 M)
- RPRD1A (regulation of nuclear pre-mRNA domain containing 1A)
- LOC100128108
- DUXAP10 (double homeobox A pseudogene 10)
- EIF4A1P4 (eukaryotic translation initiation factor 4A1 pseudogene 4)
- LOC100133150 (uncharacterized LOC100133150)
- PRB2 (proline rich protein BstNI subfamily 2)
- RAP2A (RAP2A, member of RAS oncogene family)
- FBXO33 (F-box protein 33)
- ANKRD11 (ankyrin repeat domain 11)
- PRB1 (proline rich protein BstNI subfamily 1)
- GAS2L1P2 (growth arrest specific 2 like 1 pseudogene 2)

Low expression (161):
NCF1C, C1GALT1C1, HCK, HMSD, ARHGEF1, SHPK, H2BC26, CBLN3, TP53, LLGL1, ARHGAP30, ITGAL, PLD4, KCTD11, CIMAP1B, DAZAP2, NPFFR1, XKR8, EHD4, AOAH, BBX, DCD, FLNC, H2BC17, ZNF311,
MAN2B1, GPR35, ZFAND6, WHRN, H2BC7, RNU12-2P, ZNF701, H2BC14, NUAK2, RRBP1, ACTL6A, ATP1A1-AS1, RAB9A, CLEC10A, NOP14-AS1, MINDY1, LPO, H2BC10, SLC34A2, MINPP1, ADORA3, H2BC15, FAM225A, KLKB1, GH1,
MUL1, SLC35G1, PRAM1, BATF, ALDH16A1, VPS18, RAD51, CD33, CLEC11A, CCNB3, ZNF687, LOC730183, LOC100294391, RIPOR3, TPH1, ACSL1, H2BC13, NTN1, PMFBP1, ADRA2B, H2BC6, TM9SF1, OMP, FLT3LG, MAP3K11,
H2AJ, COA4, TYMP, ANGPTL2, CBARP, DNM1P46, NAPSA, NFE2L3, LAT2, TTC12, LOC390705, ATP10B, C11orf16, MAGEC2, ELOVL5, COXFA4L3, HIP1, H2BC9, OASL, RHOB, PHKA2, DNAJC3, SEC61B, TANC1, C1orf56,
PSME1, H2AC11, H2BC5, RBM42, PRMT6, FXYD3, POLR2J2, ESPNL, STX18, RNF135, PHF7, TMSB4Y, H2BC11, KCTD7, PELI2, ARIH2OS, PTPRCAP, UBE2J1, C19orf48P, LINC02908, SCIMP, SLC26A2, LMNA, FLVCR1, RIBC1,
ABCE1, NFATC2, SLC39A7, ZNF599, ANKLE1, CMC4, CCDC71, ITGAM, ANKRD44, RUNX1-IT1, KRTAP12-4, SERPINB1, MESD, SNHG1, TMEM168, HOXD3, ZAP70, CEACAM4, SLC22A15, NRDE2, TAGAP, C5orf46, MFSD1, GEMIN8, TRAFD1,
DPP9, FBXL8, HAMP, TJP2, PIGA, DNM2, KCND1, PGR, FAAH, EHD1, MANEA

Set: cingulate gyrus, parietal part, left, superior bank of gyrus
